GO term: negative regulation of thymocyte apoptotic process
Species: Bos taurus
Database: Gene Ontology annotations
Description: Any process that stops, prevents, or reduces the frequency, rate or extent of thymocyte death by apoptotic process.
Identifier: GO:0070244
Synonyms: down regulation of thymocyte apoptosis; down-regulation of thymocyte apoptosis; downregulation of thymocyte apoptosis
Parent terms: is a negative regulation of T cell apoptotic process; is a regulation of thymocyte apoptotic process
Regulates: negatively regulates thymocyte apoptotic process
Aspect: biological process
Evidence codes: IBA biological aspect of ancestor; IEA electronic annotation; ISS sequence or structural similarity

Genes annotated directly (2):
- BMP4 (bone morphogenetic protein 4): involved in, IEA; ISS
- PTCRA (pre T cell antigen receptor alpha): involved in, IBA
